bladder exstrophy
Danio rerio, Alliance of Genome Resources disease annotations

A bladder exstrophy-epispadias-cloacal exstrophy complex that is characterized by an evaginated bladder plate, epispadias and an anterior defect of the pelvis, pelvic floor and abdominal wall. The rear portion of the bladder wall (posterior vesical wall) turns outward (exstrophy) through an opening in the abdominal wall and urine is excreted through this opening.

Identifier: DOID:0080174
Synonyms: bladder extrophies; bladder extrophy; exstrophy of bladder; exstrophy of the bladder; urinary bladder exstrophy
Parent terms: is a bladder exstrophy-epispadias-cloacal exstrophy complex; is a bladder disease
Evidence codes: IEA electronic annotation

Associated genes (1):
- tp63 (tumor protein p63): implicated via orthology, IEA based on Trp63 (Mmu)
